Relations of Homo sapiens AARS1 in curated interaction databases, through Pathway Commons

AARS1 interacts with AAR2 (BioGRID) [PMID 28515276]; ABCE1 (BioGRID) [PMID 25659154]; ACTA2 (BioGRID) [PMID 22939629]; ACTG1 (HPRD) [PMID 16263121]; ACTN1 (HPRD) [PMID 16263121]; AGR2 (BioGRID) [PMID 30575818]; ALDOA (HPRD) [PMID 16263121]; ANKMY2 (BioGRID) [PMID 22863883]; ANKRD55 (BioGRID) [PMID 31620119]; AP1G1 (BioGRID) [PMID 35831314]; ARHGAP24 (BioGRID) [PMID 36168627]; ARMC5 (BioGRID) [PMID 35687106]; ARPC1B (BioGRID) [PMID 22863883]; ASNS (BioGRID) [PMID 22939629, 26344197]; AURKB (IntAct/BioGRID) [PMID 27173435]; BAG1 (BioGRID) [PMID 34428256]; BAP1 (BioGRID) [PMID 35446349]; BIRC3 (BioGRID) [PMID 30948266]; BRCA1 (BioGRID) [PMID 26831064]; BRD4 (BioGRID) [PMID 32416067]; CACYBP (BioGRID) [PMID 22863883]; CALU (BioGRID) [PMID 22863883]; CCNF (BioGRID) [PMID 36114006]; CDC34 (BioGRID) [PMID 29564676]; CDC42 (BioGRID) [PMID 31478661].
AARS1 interacts with CDK2 (BioGRID) [PMID 21319273]; CDKN3 (BioGRID) [PMID 28675297]; CFTR (IntAct/BioGRID) [PMID 26618866, 36012204]; CHMP4C (BioGRID) [PMID 31586073]; CIAPIN1 (BioGRID) [PMID 26344197]; CIT (BioGRID) [PMID 31586073]; CLEC4D (BioGRID) [PMID 34709727]; CLEC4E (BioGRID) [PMID 34709727]; CUL3 (BioGRID) [PMID 35563538]; DARS1 (BioGRID) [PMID 22939629]; DISC1 (IntAct) [PMID 31413325]; DPP8 (BioGRID) [PMID 22863883]; DPP9 (BioGRID) [PMID 22863883]; EEF1B2 (BIND/HPRD) [PMID 11829477]; EEF2 (HPRD) [PMID 16263121]; EEF2K (BioGRID) [PMID 22863883]; EIF3H (HPRD) [PMID 16263121]; EIF3M (HPRD) [PMID 16263121]; EIF4A3 (BioGRID) [PMID 22863883]; EMC1 (BioGRID) [PMID 27342126]; EMC2 (BioGRID) [PMID 27342126]; ENO1 (BioGRID) [PMID 22658674]; ESR2 (BioGRID) [PMID 29509190]; ETS1 (IntAct) [PMID 20195357]; EZH2 (BioGRID) [PMID 36517590].
AARS1 interacts with FARSB (BioGRID) [PMID 22939629]; FASN (HPRD) [PMID 16263121]; FBXW7 (BioGRID) [PMID 33658012]; FKBP4 (BioGRID) [PMID 35831314]; FLNA (HPRD) [PMID 16263121]; FN1 (IntAct/BioGRID) [PMID 19738201]; GAPDH (HPRD) [PMID 16263121]; GARS1 (BioGRID) [PMID 22939629, 26344197]; GJA1 (BioGRID) [PMID 35391932]; GNAI2 (HPRD) [PMID 16263121]; GOLPH3 (BioGRID) [PMID 35831314]; GSK3B (BioGRID) [PMID 30711629]; HDAC2 (BioGRID) [PMID 30737378]; HSD17B10 (IntAct/BioGRID) [PMID 29128334]; HSF1 (BioGRID) [PMID 22863883]; HSP90AA1 (BioGRID) [PMID 16263121]; HSP90AB1 (IntAct/BioGRID/HPRD) [PMID 16263121]; HSPA1A (BioGRID/HPRD) [PMID 16263121, 32687490]; HSPA1B (BioGRID/HPRD) [PMID 16263121, 32687490]; HSPA7 (BioGRID) [PMID 32687490]; HSPH1 (HPRD) [PMID 16263121]; HUNK (IntAct) [PMID 35914814]; IAH1 (BioGRID) [PMID 35831314]; IARS1 (BioGRID) [PMID 22939629, 26344197]; IARS2 (HPRD) [PMID 16263121].
AARS1 interacts with IFITM1 (BioGRID) [PMID 34709727]; IPO11 (BioGRID) [PMID 22863883]; ITGA4 (BioGRID) [PMID 22623428]; KCTD9 (BioGRID) [PMID 36055981]; KIF14 (BioGRID) [PMID 31586073]; LARS1 (BioGRID) [PMID 22939629]; LDHA (HPRD) [PMID 16263121]; LINC01554 (BioGRID) [PMID 30809309]; LMBR1L (BioGRID) [PMID 31073040]; LRRK2 (IntAct/BioGRID) [PMID 31046837]; MAP1LC3B (BioGRID) [PMID 33545068]; MAPT (IntAct) [PMID 32812023, 35063084]; MDH1 (HPRD) [PMID 16263121]; MEF2C (IntAct) [PMID 31413325]; METTL1 (BioGRID) [PMID 22863883]; MICU1 (IntAct/BioGRID) [PMID 27173435]; MOV10 (BioGRID) [PMID 22658674]; MSH2 (BioGRID) [PMID 26344197]; MTHFD1 (HPRD) [PMID 16263121]; MYC (BioGRID) [PMID 29467282]; MYG1 (HPRD) [PMID 16263121]; MYH9 (HPRD) [PMID 16263121]; NAA40 (BioGRID) [PMID 33916271]; NANS (HPRD) [PMID 16263121]; NARS1 (BioGRID) [PMID 22939629].
AARS1 interacts with NBR1 (BioGRID) [PMID 33545068]; NEK4 (IntAct/BioGRID) [PMID 25798074]; NEK7 (IntAct/BioGRID) [PMID 32707033]; NHLRC2 (BioGRID) [PMID 35831314]; NIF3L1 (BioGRID) [PMID 22863883]; NMD3 (BioGRID) [PMID 26344197]; NSUN2 (BioGRID) [PMID 22939629]; NTRK1 (BioGRID) [PMID 25921289]; NUMA1 (HPRD) [PMID 16263121]; NXF1 (BioGRID) [PMID 22658674]; OPTN (BioGRID) [PMID 33545068]; OTUB1 (IntAct) [PMID 26752685]; PCDH7 (BioGRID) [PMID 36762613]; PDIA3 (BioGRID) [PMID 26344197]; PGK1 (HPRD) [PMID 16263121]; PIH1D1 (BioGRID) [PMID 28515276]; PKM (HPRD) [PMID 16263121]; PLEKHA4 (BioGRID) [PMID 31091453]; PPM1B (BioGRID) [PMID 37506885]; PPP2R5E (BioGRID) [PMID 22863883]; PRC1 (BioGRID) [PMID 31586073]; PRKDC (HPRD) [PMID 16263121]; PRKN (BioGRID) [PMID 35256949, 35509820]; PRMT1 (BioGRID) [PMID 34728620]; PRNP (BioGRID) [PMID 36543142].
AARS1 interacts with PSAT1 (HPRD) [PMID 16263121]; PSMB5 (HPRD) [PMID 16263121]; QARS1 (BioGRID) [PMID 22939629]; RAC1 (IntAct/BioGRID) [PMID 31980649]; RBM39 (BioGRID) [PMID 28302793]; RIGI (BioGRID) [PMID 32513696]; RIN3 (IntAct) [PMID 31413325]; RMC1 (IntAct/BioGRID) [PMID 33144569]; RPL5 (HPRD) [PMID 16263121]; RPL7 (HPRD) [PMID 16263121]; RPLP0 (HPRD) [PMID 16263121]; RPS3A (HPRD) [PMID 16263121]; RPS4X (HPRD) [PMID 16263121]; RPS6 (HPRD) [PMID 16263121]; RPSA (HPRD) [PMID 16263121]; RYBP (IntAct/BioGRID) [PMID 34316702]; SAE1 (BioGRID) [PMID 22863883]; SAP18 (IntAct/BioGRID) [PMID 30021884]; SBDS (BioGRID) [PMID 26344197]; SERF2 (HPRD) [PMID 16263121]; SFN (IntAct/BioGRID) [PMID 36931259]; SIRT7 (BioGRID) [PMID 22586326]; SOD1 (IntAct/BioGRID) [PMID 29128334]; SPTAN1 (HPRD) [PMID 16263121]; SQSTM1 (BioGRID) [PMID 33545068].
AARS1 interacts with SRP9 (BioGRID) [PMID 22863883]; STAT1 (BioGRID) [PMID 26344197]; STAT5B (BioGRID) [PMID 22863883]; SUMO2 (BioGRID) [PMID 32786267]; SUZ12 (IntAct) [PMID 35016035]; TAGLN (IntAct) [PMID 32774160]; TARS3 (BioGRID) [PMID 26344197]; TCP1 (HPRD) [PMID 16263121]; TIMM44 (IntAct/BioGRID) [PMID 30021884]; TNIP1 (BioGRID) [PMID 36898370]; TOM1L1 (BioGRID) [PMID 22863883]; TP53 (BioGRID) [PMID 32807901]; TPD52 (BioGRID) [PMID 22863883]; TPD52L2 (BioGRID) [PMID 22863883]; TPM3 (HPRD) [PMID 16263121]; TRIM67 (BioGRID) [PMID 36215168]; TRMT1 (BioGRID) [PMID 35831314]; UBA1 (BioGRID/HPRD) [PMID 16263121, 22939629]; UBE2M (BioGRID) [PMID 28581483]; VCAM1 (IntAct/BioGRID) [PMID 19738201, 22623428]; VIRMA (BioGRID) [PMID 29507755]; WARS1 (BioGRID) [PMID 22863883]; WDR5 (BioGRID) [PMID 33022573]; XPO1 (HPRD) [PMID 16263121]; YWHAG (IntAct/BioGRID) [PMID 36931259].
AARS1 interacts with YWHAZ (IntAct) [PMID 15161933]; ZDHHC5 (IntAct) [PMID 31402609]; ZRANB1 (BioGRID) [PMID 35944360].